OMC-1
Homo sapiens, Harmonizome dataset COSMIC Cell Line Gene Mutation Profiles

A immortal human uterine cervix-derived cell line cell that has the characteristics: Japanese cervix squamous cell carcinoma. Once said TA-4 positive. (Cell Line Ontology, CLO_0050939)

Set type: cell line
Association: gene-cell line associations by mutation of gene in cell line
Measurement: gene mutation by data aggregation

Genes (809):
ODC1 FMN2 GIMAP8 ITSN1 RAB22A ASXL2 CCT8L2 NFX1 UACA DPP10 ACTN4 PSMB5 MTA1 MIPOL1 PTPRD CHIC2 KCNN4 CCNT2 OR5D14 CATSPERT SPATA9 LAMA1 BTG3 HPS1 TRMT2A
VARS1 LOXHD1 SEMA3B TG MRM2 PAPOLB ZNF230 PML ESPN MAG MYH3 COL4A2 ADCY10 TBX19 RPTOR SEC63 CEACAM16 TMEM59L PRKN KRT10 TGIF2 KDM4B SACS ZNF507 MARVELD3
GJB4 CCDC160 ABHD13 HLA-DQB1 SHISA6 AFAP1L2 PIK3CA BDP1 GDF11 CPS1 HECTD3 ZC3H7B CUL9 CEP192 NHSL1 GGCX HOXC4 CHM APEX1 PKD1 CD274 PROP1 APBA2 KIF15 REST
ITFG2 RAC2 CREBBP WNT5B NAT10 FTHL17 SLC12A2 SPEM1 EXT2 H2BC15 WNK1 POSTN LRIF1 CFAP65 SULT1B1 CYP2A13 PATZ1 CDH9 OBI1 TWSG1 TBCD CRTAM TMSB15A USH1C EGFR
DNHD1 XCL2 AFF2 NRXN3 TLN1 NOTCH2 ETV1 HYCC2 PFAS SRCAP PNKP OR10X1 POLA1 SP7 MYO10 ATXN2L LGALS2 NDUFV3 OR1L6 BSG GSDMA CDC37 ZBBX CC2D1A EPS15
THSD7A SPEF2 SYCP3 KIAA0586 ERLIN2 GET3 WDR17 ERBB3 NAPSB UPF2 SCNN1B RAD23A G6PC1 TSTD1 MC1R ZNF844 ANKFN1 SLK TAS2R8 ELAC2 RPS13 WDR33 LAMA5 ZNF232 HNRNPUL2
PTCH1 FNIP2 FAT1 APBB1 FBXO11 HLA-C ANKRD13D ACTRT1 SMARCA1 GOLGA2 TRIM16 AHNAK2 DEPDC1 MLPH KIDINS220 GYPA MYL12A NPEPPS SBF1 SON TCF20 PCDHB18P ANK3 GRIP1 LRRK2
TTYH1 CKAP2L DNAH17 PLA2G4A USE1 ZNF462 SRRM2 ZCCHC24 DRC10 ANKFY1 SPAG4 KLF6 SIKE1 CCNP GOLGA7 ABI3BP OLIG3 KIAA1328 TTN SRPK2 DDX60 ZNF81 SMARCA2 FBXW7 PLEKHG3
GLOD5 AHRR NETO1 RBM27 SLC12A1 RGL3 SGSM2 BDKRB1 MSH2 H3C11 UGT1A9 FZD10 RMND1 GPAT2 ADAMTS5 CES1 SGSM1 PM20D1 TRIM71 CCT4 TAS2R16 KCNB1 TP63 HMCN1 CCDC63
ICAM4 SCFD2 TSSC4 ZNF142 RETSAT TTC7B ELFN2 ZNF681 EPPK1 GCM1 SSNA1 THOC6 G3BP2 SF3B2 GCH1 TMCC2 FOXB2 AMOTL2 MAP4K1 RNASE13 ERCC6L COL9A3 ZNF687 PLEKHA6 USP8
VWF PTPRO RBMS2 UBE2C CDCA5 XIRP2 FSIP2 ARVCF MOS KIF26B CD40LG HOXD10 TMEM38A SLC6A3 KCNJ16 CACNA1E RAI14 XCL1 ZZEF1 ZNF366 PSKH2 CCDC87 KIF3C GSG1 ASH1L
IGF2BP3 TSHZ2 ARMC6 HCLS1 FAM114A1 PLA2G3 TMED3 EXOSC4 PXDN KCTD19 AFDN OSGEPL1 GRM8 DDX25 CCDC74B RHOT1 GGTLC1 KCTD2 TEX13A FLG2 SESN1 FANCC ALMS1 LIX1 CUL4B
CRTAC1 IFT46 ZSCAN18 UBQLN2 RILP BBS9 IFT52 MAN2B1 ABCB5 RAC3 ADGRL1 ACSL1 CLDN2 TTC19 MSTO1 LAMB4 SPATA24 RELA RBP3 KLC4 ABCC12 NUBPL ZNF536 CNTN4 MPZL3
ANKRD1 ZNF805 ZNF213 KRT8P11 CACNA1S SF3B1 SHLD2 INSR PLEKHA5 PODXL CEP120 KRABD3 PRICKLE2 CNKSR3 H2BC17 CD5 C5AR1 RAD54L2 TCEA3 AKR1D1 LAMB1 D2HGDH MYO3A RSPO3 SLC19A1
TAF1L UQCRB FAT3 FCHO1 SLC1A1 FAM78B ZDHHC3 CHD3 FBXO17 MGAT5B AKAP6 AASS MACF1 KCTD14 PRKDC ADAM9 THOP1 TRIM68 WRN GOLGA8H ZNF729 REL FGF19 TAF1 NEIL3
FNTB PROCR GIGYF1 FAM107B USP34 TEX101 CNGA3 CSMD2 INSC ANKRD11 ANKRD18A IKBKE NFATC2 OTOGL CECR2 SP100 LONP2 KRT31 KL UTP20 TBX3 CENPF PBXIP1 RNF128 DYNC1I1
NID2 SLC12A8 ZIM2 TMEM94 SLC66A2 CNFN TSKS FAM120B CAMKV PDCD11 POLR3GL ARHGAP18 LHFPL2 POLR1E JPH2 SARS2 NELL1 BCAM SETD2 CUX2 COL13A1 ACAP1 SGPP1 UCP3 NSUN2
MYH2 PALM3 ZNF274 ANKRD12 DNAH7 PEX11G KCTD5 FOXJ2 CGN ANKRD2 KMT2D XRCC6 ZNF319 SENP1 ATF1 KCNA5 APBA1 TCEAL4 RIC8A FAM120A PEG3 NEK10 ZBTB35 IGSF9 DLEC1
TNNI3K AMOT KIAA1671 ZFHX4 MOSPD2 UGT1A8 GRINA NAA16 RBBP8 MMS22L ANO9 MYH9 PAPPA2 RASL10B MYH1 XKR5 SIM1 CYLC1 EDN1 LRSAM1 ATG12 ARHGEF1 ALDH18A1 FNDC1 FCRL1
P2RY10 HECTD1 KCNA7 FCGR2A SEC24B OR9G1 JMJD7-PLA2G4B SAMD9L MAOA MYO18A KIN ESRP2 PTCHD1 DST PRDM5 SLC22A11 LARP1B MSI2 HERC2 SCEL AKAP9 SYNPO2L SLC38A4 F2 ALDH1L1
LIMK1 RFESD CATSPERB CFAP58 PYGM PRMT9 STAT4 DHX40 GOLGA8IP FRMPD1 VPS13D PRAME ZNF251 DNASE1L1 GRAMD1C RORB ZNF831 ASZ1 AXIN2 FANCB HACD4 WDR81 TXNDC12 SLC7A5 SLFN13
NUDT21 TENM2 TTC6 BCL2L12 ATXN3L MTCL1 PCNX1 DNAH2 ABCA1 BBX TMEM255A SDK1 SLC7A1 ISX CD200R1 MAST4 NSMCE2 PCDHGB6 PKN1 CYBB ZEB2 PILRA ME1 RADIL KIF13A
SYNJ2 KRTAP4-6 CYP19A1 BNIPL UBR2 EIF4G2 ENO4 KLHL30 PTGES3 FAM161B COXFA4 CSRNP2 GRWD1 SOX30 SPIRE2 NCOA6 CPAP NDST3 ALKBH8 KCNH2 MPHOSPH8 STXBP2 AEBP1 TJP3 ANKRD49
TM4SF4 USP40 ING1 SFI1 SRRM4 WAPL SCAF1 NEIL1 MYH13 MXRA5 NME7 NCAPG DGAT1 CDH7 PPP1R3F EID1 EML3 MSR1 NEFH ZC3H3 LRRIQ3 MPP1 SEC31B ERAP1 RAD50
AASDH GRIK5 RTL3 FBLIM1 MAGEC3 ITGA7 CCDC106 TENT5D RHOU POLM NRP2 HADH TLR10 TMPRSS3 DNASE1L2 PKP2 CDH10 KAT6A PCBP3 CNOT4 TTLL6 RFC2 SEMA4G NANOS3 F5
NUFIP1 EPHA10 OXA1L SUSD4 BARX2 USP29 MINK1 RPS9 DRC5 CGAS NCKAP1L EPB41L3 CNDP1 KCNK13 CACNA2D1 ARPC1A KIR2DL4 ZNF750 CFDP1 GLIS3 USF3 ADAMTSL1 PTPRB LRRC1 C8A
SLC35F4 CRYZL1 ARRDC2 MAGEA8 MIA3 ANKMY1 SAMD11 FAM133A ITGA6 HEG1 MYO1F OR2C3 GUCY1A2 CEACAM1 CD82 N4BP2L2 CAMTA1 ELL3 GGT6 ZNF257 GUSB GLI4 PARN RABEPK NEU2
COL4A4 JADE2 OSTC ZSWIM3 TCERG1 AHCYL2 ABHD3 CHST1 P4HA3 ABCA3 PSMD13 TMOD3 ZNF302 POU4F1 MAD1L1 KCNK1 HNRNPM GJA8 SSRP1 CPA2 AUTS2 TMX1 PAQR5 NFE2L1 PCSK5
TERB1 NGFR RAD54L RASSF4 LINGO2 MMP2 RYR3 PCDH17 KEL DNAH1 FGFR3 ZNF112 PSD3 PAN2 DUSP13B BLTP2 FCRL5 USP17L2 BRD3 ABCA8 ATP10D RAB3GAP2 ANKRD26 BOLA1 RAB5B
MRTFA MYCBPAP ZNF385C PTGR2 ZSCAN1 DYNC2H1 SYNE1 CRYBG2 DHX29 BCLAF1 CHEK2 ACOX3 CCAR1 ITGAX DNAAF11 CLEC12B KCNV2 PLIN4 SLC12A7 DEFB135 TAAR6 SDR42E1 SLC22A20P DCAF15 SELENON
IRX3 CLCN7 CUBN SETD3 CSMD1 RTEL1 LRRN4 ABCC1 INTS1 ODAD2 GPATCH3 GSE1 NCOA5 ACKR5 F13B TAC4 PRSS1 PRRT2 TIAM2 GTF2IRD1 RNF111 TSNAXIP1 OR5AR1 PEAR1 KIAA1217
NALF2 GIPC3 ITGB2 LEF1 KRTAP29-1 SLC5A9 MAPK8 NALF1 MAP3K9 RBBP6 RXFP1 ARHGEF15 ATF6 OR6C3 DEFA6 AMDHD1 ATP2B3 RNF2 TRPM5 RLF FRYL OSBPL9 DUSP10 KANK1 MROH2B
RANBP3 HDAC10 SLITRK2 CIITA TSSK1B ITGB8 CNTNAP5 ABCG1 CNBD1
